# substantia nigra reticulata, m1 part

Organism: Mus musculus
Source: Enrichr library Allen Brain Atlas
Set type: genes expressed above or below the brain average in a brain structure
Resource: http://www.brain-map.org/

Up-regulated or higher (301):
Hmgcs2 Cplx4 CSHL1 Cryba1 Aif1l KIAA0020 Ggt1 Surf6 Trp53i13 Itih2 LOC100129520 Cftr Slc6a3 Asf1b Pms1 Cd74 Slc18a2 Mypn Chtf18 Lsm12 Trim50 P2rx3 Or5a1 Rbpms2 Golt1a
Dusp19 Fgfr3 Lrrc3b Spaca1 Sec31b Gfi1 Nkain4 Ftcd Vav1 Unc13c Amhr2 Aldh1a1 Slc25a24 Phospho2 Rida Cdc42ep5 Nat8 Ccl19 Pld1 Chrnb3 Slc27a3 Eaf2 Ugt2a3 Ahnak Notch3
Bcl3 Gk2 Enox2 Dhrs7c Timd4 Tespa1 Pabpc4l Pilra Tnfrsf17 Tmem132c Cd209b Slc24a1 Nek5 SAA2-SAA4 TAS2R60 Iapp Bnip2 Fcgrt Rps13 Thbd Cwc15 Dydc1 Galnt5 LOC81691 Gucy2c
Tnk1 Actl7b Anxa1 Chrm5 Pnpla2 Cd320 Cav1 Dppa4 Mgp Fgf3 Ntsr1 Mst1 G3bp1 Ifitm3 Cln3 Vwa1 Baiap2l2 Cd247 Inhbc Mageh1 Zbp1 Chad Spaca3 Zfp263 F13b
Angptl7 Art4 Styxl1 Fbln1 UGT2B28 Muc20 Sema4d Myl9 Zfp618 Serping1 Bpifb6 Krt14 Hgd Htr6 Exosc3 Muc13 Lmo2 Asf1a Lyzl4 Mfsd6l Alppl2 Marchf1 Alg9 Ccdc63 Rnase4
Neurog3 Mageb16 Pik3c2a Zfyve19 Gfap Peli2 Igf2 Nrg4 Il13ra2 F2 Kdm2b Chrna5 Gpr65 Nup42 Emp3 Ifrd2 Ptger2 Il13ra1 Sycn Matn1 Npc1l1 Slc13a3 Cdca7 Sprr3 Ccs
Gpr55 Lair1 Fgfr4 Sft2d2 Efcab5 Arhgap19 Cdc6 Rab8a Jag1 MAGEA11 Cd79b Fcrl5 Slc10a4 Gpr142 Il1f10 Sh2d1a Serpini2 Kif18b Fbxo32 Zfp711 Foxs1 Grin2d Pou2f3 Hesx1 Lbh
Stab1 Isl2 Cyp2e1 Rubcnl Ctps1 Rgs1 Icam4 Sardh Lap3 Il2rg Ddc C6ORF211 Lix1 Prdm9 Mmp9 Rac2 D2hgdh Rwdd2b Gnb1l Ccnb1 Ces4a Brdt Cst11 Slc6a16 Slain2
Tnni3k Adrb2 Eno4 Aspn Suv39h2 P2ry2 Ythdf2 Nphp1 Nr1h3 Slc28a3 Tgfbr1 Arg1 Spag1 Slc46a2 Slc6a12 Klkb1 Nupr1 Spata19 Zfp354a Hhat Abcc12 Baiap2l1 Btn2a2 Aldh1l2 Pglyrp1
Lmln SLCO1A2 Ldoc1 Arrdc5 Bcs1l Ebf2 Ino80c Spsb2 Spem1 Shroom1 Awat2 Elovl3 Catsper3 Itln1 Foxa1 Arsk Rps27l Wfdc8 Ceacam20 Pign Il1rl1 Akr1b10 Lrfn3 Enam Ccne2
Nudcd2 C21ORF62 Tesmin Sack1b ZNF420 Ntn1 Nkg7 Ccl22 Rhebl1 HIST2H3A Pafah2 Fbxl4 Foxred2 Sass6 Pts Ddit4l En1 Taf1a Kcnd3 Hacl1 Pabpc4 Pip Hdc Atg7 Mylk
Ccdc83 Rasip1 Taar5 Il21 Fank1 Sytl4 Lsm2 P2ry10 Gys2 Ube2g2 Retsat Zfp42 Slc17a2 Tspo2 Hmg20b Opn1mw Ggcx Adamts1 Cpxm2 Ung Rsbn1l Cst6 Cd200r1 Nfkb2 Tmem38b
Myoc

Down-regulated or lower (300):
Abtb1, Acap3, Acin1, Actr1b, Actr8, Adam15, Add2, Adrm1, Akap11, Amd1, Amt, Ankrd52, Anks4b, Apbb1, Arhgef17, Arl16, Atp1a1, Atp5pb, Atp6v1c1, Atp8a1, Aven, Bcorl1, Bsdc1, C11ORF58, C16ORF45,
C19ORF68, C1galt1c1, C1ORF21, C4ORF50, Ca11, Ca8, Cadm3, Camk2b, Caskin1, Cct5, Cdca8, Cdh2, Cdk12, Chchd2, Chd8, Cherp, Cltc, Col27a1, Crmp1, Cspp1, Cuedc1, Cwc22, Cyb5r4, Cyld, Cyrib,
Dbn1, Dcaf8, Dctn1, Dctn4, Ddx6, Dgkd, Dlg5, Dlx3, Dnmt1, Dock3, Dph3, Dpy19l1, Dusp18, Dync2i1, Ecscr, Eef2kmt, Egln1, Egr4, Eif2s2, Eif4a2, Endou, Evx1, Exoc8, Faah, Fam117b,
Fam120b, FCGR1A, Fgf12, Fhl1, Fras1, Gab3, Gabrb3, Gabrg3, Ganab, Gapdh, Garnl3, Gas2l3, Gng3, Golga2, Golga7b, Gon4l, Gpc1, Gpi1, Gpr35, Grb14, Grb2, Gria3, Grid1, Grm4, Grm7,
Gucy1a2, Hcn1, Hdgfl2, Hgs, Hps1, Hsf1, Hsph1, Huwe1, Ift88, Imp3, Igf2r, Ipo5, Kbtbd11, Kcnab1, Kcnk7, Kdm2a, Krt84, L3mbtl3, Lamp1, Ldha, Limk1, Lipt2, LOC102288414, Lrfn2, Lrpap1,
Lrriq1, Map2k7, Map3k12, Map3k2, Mdga2, Mfsd12, Mga, Morc3, Mpdz, Mphosph10, Msh6, Mtmr3, Myo9b, Nav2, Ndrg4, Nell2, Nktr, Nmnat2, Nprl3, Npvf, Nrcam, Nrxn1, Nsg1, Nt5dc3, Ntaq1,
Ntf5, Odf2, Ogfrl1, Ophn1, Otof, Pak1ip1, Palm3, Pcdh7, Pdap1, Pdp1, Pdss1, Pex11b, Pgrmc2, Phc3, Phf3, Pik3cb, Pink1, Pak1, Pkp2, Plbd2, Plk5, Polr3b, Ppia, Ppil1, Ppp1r15b,
Ppp1r9a, Ppp3ca, Ppp3r1, Prdm10, Prepl, Pkd1, Prpf38b, Psme3ip1, Pspc1, Ptprn, Qsox2, Rab14, Rab26, Rab28, Rack1, Rad21, Ralgapb, Rasa1, Rbfox1, Rbm15, Rbm7, Rcl1, Reln, Rev3l, Rgs4,
Rhbdl3, Rhot1, Rpl13a, Rprm, Rps6ka2, Rsph6a, Rtf1, Rtl5, Rtn3, Ruvbl1, Rxrg, Safb, Scrn1, Sdhb, Sec24d, Serac1, Sergef, Setdb1, Sf3a3, Sf3b1, Sh3rf1, Shank2, Shc4, Slc35f3, Slc43a3,
Slc71a2, Slc9a4, Sltm, Smc3, Smchd1, Sncb, Snrnp200, Snrpd1, Sntg1, Snx33, Spock1, Spred2, Srp72, Srsf4, Srsf7, Ssr4, Sst, Stim2, Stip1, Stk11, Stmn2, Stom, Stox2, Stra8, Strap,
Susd2, Synj2bp, Tanc2, Tapt1, Tbcb, Tbk1, Tcf20, Tesk1, Thsd7b, Ticam2, Timm13, Tk2, Tm2d2, Tmem67, Tnfaip8, Tnrc6b, Tob1, Tomm34, Tpd52l2, Tpt1, Trio, Uba2, Ube2c, Ube2l3, Ube4b,
Ubtf, Uggt2, Uhrf2, Unc80, Upf3a, Urm1, Usp36, Usp7, Utp18, Vmac, Vps26c, Wasf1, Yipf3, Ywhaz, Zc3h11a, Zdhhc21, Zfp365, Zfp445, Zfp451, Zfp608, Zfp771, Zfp800, Zfp804a, Zmym3, ZNF3
